microRNA set: ELOC
Species: Homo sapiens
Database: miEAA, miRTarBase mature

microRNAs (52):
hsa-miR-106a-5p hsa-miR-106b-5p hsa-miR-132-3p hsa-miR-146a-3p hsa-miR-17-5p hsa-miR-1976 hsa-miR-200b-3p hsa-miR-200c-3p hsa-miR-20a-5p hsa-miR-20b-5p hsa-miR-212-3p hsa-miR-302a-3p hsa-miR-302b-3p hsa-miR-302c-3p hsa-miR-302d-3p hsa-miR-302e hsa-miR-372-3p hsa-miR-373-3p hsa-miR-3909 hsa-miR-4279 hsa-miR-429 hsa-miR-4424 hsa-miR-450b-3p hsa-miR-4539 hsa-miR-4678
hsa-miR-4713-3p hsa-miR-4722-3p hsa-miR-4724-5p hsa-miR-4740-3p hsa-miR-4766-5p hsa-miR-512-3p hsa-miR-519d-3p hsa-miR-520a-3p hsa-miR-520b-3p hsa-miR-520c-3p hsa-miR-520d-3p hsa-miR-520e-3p hsa-miR-526b-3p hsa-miR-552-3p hsa-miR-5571-5p hsa-miR-5683 hsa-miR-619-5p hsa-miR-638 hsa-miR-6506-5p hsa-miR-6727-3p hsa-miR-6747-3p hsa-miR-6778-3p hsa-miR-6780a-3p hsa-miR-6852-3p hsa-miR-7158-3p
hsa-miR-769-3p hsa-miR-93-5p
